# Epithelioid and spindle cell nevus

Organism: Homo sapiens
Source: Enrichr library DisGeNET
Set type: genes associated with a disease
Resource: https://www.disgenet.org

Genes (9):
RREB1, NRAS, BRAF, MYB, BAP1, CCND1, HRAS, GNA11, GNAQ
